# Severe combined immunodeficiency due to adenosine deaminase deficiency

Organism: Homo sapiens
Source: Enrichr library DisGeNET
Set type: genes associated with a disease
Resource: https://www.disgenet.org

Genes (23):
- ADSL (adenylosuccinate lyase)
- DPP4 (dipeptidyl peptidase 4)
- JAK3 (Janus kinase 3)
- TLR5 (toll like receptor 5)
- ADA (adenosine deaminase)
- ENTPD1 (ectonucleoside triphosphate diphosphohydrolase 1)
- TLR4 (toll like receptor 4)
- FUT1 (fucosyltransferase 1 (H blood group))
- TLR2 (toll like receptor 2)
- NT5C2 (5'-nucleotidase, cytosolic II)
- DCLRE1C (DNA cross-link repair 1C)
- NT5E (5'-nucleotidase ecto)
- CALCA (calcitonin related polypeptide alpha)
- PNP (purine nucleoside phosphorylase)
- RAG1 (recombination activating 1)
- IL7 (interleukin 7)
- ADCP1 (adenosine deaminase complexing protein 1)
- UROD (uroporphyrinogen decarboxylase)
- IL3 (interleukin 3)
- ITPA (inosine triphosphatase)
- CD34 (CD34 molecule)
- PAEP (progestagen associated endometrial protein)
- ADK (adenosine kinase)
